microRNA set: GO0008274 gamma tubulin ring complex
Species: Homo sapiens
Database: miEAA, miRWalk GO mature

microRNAs (19):
hsa-miR-484, hsa-miR-26b-5p, hsa-miR-186-5p, hsa-miR-335-5p, hsa-miR-215-5p, hsa-miR-21-5p, hsa-miR-212-3p, hsa-miR-93-5p, hsa-miR-193b-3p, hsa-miR-146a-5p, hsa-miR-99b-3p, hsa-miR-25-3p, hsa-miR-425-5p, hsa-miR-24-3p, hsa-miR-16-5p, hsa-miR-181a-5p, hsa-miR-324-5p, hsa-miR-15a-5p, hsa-miR-192-5p
